Organism: Homo sapiens
Source: GTRD 20.06
Method: at least one ChIP-seq meta-cluster of the factor in the promoter, -1000 to +100 bp from the transcription start site

Bound genes (99):
AC008443.4, AC008738.1, AC051619.8, AC073896.4, AC084082.1, AC108134.2, AC245014.1, AGBL5, AGBL5-AS1, AJ003147.1, AL139099.4, AL627171.1, ALOXE3, ANG, B4GAT1, B4GAT1-DT, BCAR3, C2orf42, CCDC107, CFAP418, COX8CP1, DPP9, DZANK1, ENSG00000204709, ENSG00000224157,
ENSG00000230530, ENSG00000250222, ENSG00000259060, ENSG00000259171, ENSG00000261348, FBXO31, FMC1, FMC1-LUC7L2, GARNL3, GHET1, GSTA4, H3C9P, H4C8, HJV, HMGN4, HSPA6, ILF2, KNL1, LASP1, LINC01623, LINC02453, LINC02739, LRP3, LTA4H, MAP1LC3B,
MCRIP2, MED16, METTL26, MIR4521, MYNN, NCOA7, NDC1, NDUFS7, PARP2, PLXDC1, POLG, POLG-DT, POLR3E, POLR3F, PPEF1, PPP6R3, PRMT5, PRMT5-DT, PSMB3, RAB11A, RAD51AP2, RN7SK, RN7SL1, RNASE11, RNASE4,
RNU6-1, RNU6-2, RNU6-9, RNU6ATAC, RNY1, RNY4, RPPH1, RPS29, SACM1L, SHF, SLC27A4, SMARCC2, STAP2, STK17A, SYPL1, TIA1, TMEM259, TRIM41, Vault-3, VTRNA1-1, VTRNA1-2, VTRNA1-3, VTRNA2-1, ZNF839

Factor: ZSCAN5B (zinc finger and SCAN domain containing 5B)
